Organism: Homo sapiens
Source: miEAA, NPInter mature

microRNAs (20):
hsa-miR-500b-5p, hsa-miR-23a-3p, hsa-miR-23c, hsa-miR-425-5p, hsa-miR-410-3p, hsa-miR-489-3p, hsa-miR-144-3p, hsa-miR-542-3p, hsa-miR-216a-3p, hsa-miR-340-5p, hsa-miR-27b-3p, hsa-miR-493-5p, hsa-miR-130a-3p, hsa-miR-362-5p, hsa-miR-181b-3p, hsa-miR-3681-3p, hsa-miR-7-2-3p, hsa-miR-6835-3p, hsa-miR-4262, hsa-miR-23b-3p

microRNA set: NONHSAG021262
